microRNA set: mir-1262
Organism: Homo sapiens
Source: miEAA, miRBase Family precursor

microRNAs (1):
- hsa-mir-1262
